Set: male germ cell nucleus
Species: Homo sapiens
Database: Harmonizome dataset COMPARTMENTS Curated Protein Localization Evidence Scores
Description: The nucleus of a male germ cell, a reproductive cell in males. (Gene Ontology, GO_0001673)
Set type: cellular component
Association: protein-cellular component associations by integrating evidence from manual literature curation
Measurement: association by literature curation

Genes (18):
H1-9P, TNP1, HSPA2, TRIP13, TOPBP1, ACTRT3, SYCP1, MLH1, MLH3, STAG3, ACTL7A, TCFL5, TERF2, H2AX, REC8, RPA1, KIF6, BLM
